NAXE (Homo sapiens): relations recorded in curated interaction databases

NAXE interacts with AAR2 (BioGRID) [PMID 28515276]; ABHD10 (BioGRID) [PMID 31536960]; ACSF2 (BioGRID) [PMID 31536960]; ANXA5 (BioGRID) [PMID 31536960]; APOA1 (BioGRID/HPRD) [PMID 11991719]; APOA2 (HPRD) [PMID 11991719]; ARMT1 (BioGRID) [PMID 26344197]; BAP1 (BioGRID) [PMID 35446349]; CCNF (BioGRID) [PMID 33729478]; CCS (BioGRID) [PMID 31536960]; CHMP4B (BioGRID) [PMID 31586073]; CIT (BioGRID) [PMID 31586073]; CTSA (BioGRID) [PMID 26344197]; DPYD (BioGRID) [PMID 26344197]; ECT2 (BioGRID) [PMID 31586073]; EFTUD2 (BioGRID) [PMID 28515276]; EHD1 (BioGRID) [PMID 26344197]; EPS8L2 (BioGRID) [PMID 26344197]; FADD (BioGRID) [PMID 26344197]; GMPS (BioGRID) [PMID 31536960]; GSTO1 (BioGRID) [PMID 31536960]; H2AX (IntAct/BioGRID) [PMID 20000738]; HSPA5 (BioGRID) [PMID 33961781]; HSPA8 (BioGRID) [PMID 26344197, 35271311]; KIF23 (BioGRID) [PMID 31586073].
NAXE interacts with MANBA (BioGRID) [PMID 33961781]; MAP3K7 (IntAct/BioGRID) [PMID 32707033]; MAPK6 (IntAct/BioGRID) [PMID 21900206]; MEMO1 (BioGRID) [PMID 26344197]; MFN1 (BioGRID) [PMID 33356389]; MFN2 (BioGRID) [PMID 33356389]; NIT2 (BioGRID) [PMID 31536960]; NUTF2 (BioGRID) [PMID 26344197]; PCK2 (BioGRID) [PMID 31536960]; PCLAF (BioGRID) [PMID 35831314]; PIH1D1 (BioGRID) [PMID 28515276]; PLD3 (BioGRID) [PMID 35007762]; PMPCA (BioGRID) [PMID 31536960]; PMPCB (BioGRID) [PMID 31536960]; POGLUT3 (BioGRID) [PMID 31536960]; PPA1 (BioGRID) [PMID 31536960]; PRKN (BioGRID) [PMID 33356389, 35256949]; PRNP (IntAct/BioGRID) [PMID 29791485]; PYGB (BioGRID) [PMID 26344197]; RHOA (BioGRID) [PMID 26344197]; SDHA (BioGRID) [PMID 26344197]; SNX17 (BioGRID) [PMID 33961781]; SUCLA2 (BioGRID) [PMID 31536960]; SUCLG1 (BioGRID) [PMID 31536960]; SUCLG2 (BioGRID) [PMID 31536960].
NAXE interacts with TENT5C (BioGRID) [PMID 32963011]; TGOLN2 (BioGRID) [PMID 35696571]; TRIM67 (BioGRID) [PMID 36215168]; UBE2G1 (BioGRID) [PMID 26344197]; VIRMA (BioGRID) [PMID 29507755]; ZFAND6 (BioGRID) [PMID 35831314].